Organism: Homo sapiens
Source: miEAA, GO Annotations indirect mature

microRNAs (65):
hsa-miR-101-3p hsa-miR-10b-5p hsa-miR-1264 hsa-miR-1277-3p hsa-miR-128-3p hsa-miR-129-5p hsa-miR-139-5p hsa-miR-144-3p hsa-miR-146a-5p hsa-miR-148b-3p hsa-miR-181a-5p hsa-miR-183-3p hsa-miR-200b-3p hsa-miR-200c-3p hsa-miR-204-5p hsa-miR-208a-5p hsa-miR-208b-5p hsa-miR-211-5p hsa-miR-23b-3p hsa-miR-24-3p hsa-miR-27b-3p hsa-miR-296-5p hsa-miR-30a-3p hsa-miR-30a-5p hsa-miR-30b-5p
hsa-miR-30c-5p hsa-miR-30d-5p hsa-miR-30e-5p hsa-miR-3121-5p hsa-miR-326 hsa-miR-335-3p hsa-miR-335-5p hsa-miR-34a-5p hsa-miR-34b-3p hsa-miR-34c-5p hsa-miR-363-3p hsa-miR-3691-5p hsa-miR-375-3p hsa-miR-376b-5p hsa-miR-376c-5p hsa-miR-410-3p hsa-miR-4326 hsa-miR-4452 hsa-miR-449a hsa-miR-4635 hsa-miR-4752 hsa-miR-4755-5p hsa-miR-4793-5p hsa-miR-5006-3p hsa-miR-5088-3p
hsa-miR-515-5p hsa-miR-5196-3p hsa-miR-519d-5p hsa-miR-519e-5p hsa-miR-5695 hsa-miR-5701 hsa-miR-6079 hsa-miR-623 hsa-miR-627-3p hsa-miR-6512-5p hsa-miR-6761-3p hsa-miR-6833-5p hsa-miR-8056 hsa-miR-9-5p hsa-miR-935

microRNA set: arterial endothelial cell differentiation (GO:0060842)
